perichromatin fibrils
Homo sapiens, miEAA, miRPathDB GO Cellular component mature

microRNAs (1):
hsa-miR-192-5p
